PTK2 (Saccharomyces cerevisiae): relations recorded in curated interaction databases

PTK2 interacts with ART5 (IntAct) [PMID 17559233]; ATG13 (IntAct) [PMID 17559233]; AZF1 (BioGRID) [PMID 16319894]; CCR4 (BioGRID) [PMID 29158339]; CCT4 (BioGRID) [PMID 16319894]; CDC25 (IntAct) [PMID 17559233]; CDH1 (IntAct) [PMID 17559233]; CWC25 (BioGRID) [PMID 16319894]; ENO2 (BioGRID) [PMID 22940862]; FPR3 (IntAct/BioGRID) [PMID 20489023]; HLR1 (IntAct) [PMID 17559233]; LRE1 (IntAct) [PMID 17559233]; LSP1 (IntAct) [PMID 17559233]; MAF1 (IntAct) [PMID 17559233]; MCM10 (IntAct) [PMID 17559233]; MCM3 (BioGRID) [PMID 16319894]; MDR1 (BioGRID) [PMID 16319894]; MGA1 (BioGRID) [PMID 16319894]; MHP1 (IntAct) [PMID 17559233]; MKS1 (IntAct) [PMID 17559233]; MTC1 (BioGRID) [PMID 16319894]; NAB2 (BioGRID) [PMID 19840948]; NDC1 (BioGRID) [PMID 16319894]; NDC80 (BioGRID) [PMID 16319894]; NMT1 (BioGRID) [PMID 16319894].
PTK2 interacts with NPR1 (IntAct) [PMID 17559233]; NPT1 (BioGRID) [PMID 16319894]; ORM1 (BioGRID) [PMID 16319894]; ORM2 (BioGRID) [PMID 16319894]; PEF1 (IntAct) [PMID 17559233]; PGM1 (BioGRID) [PMID 16319894]; PKP2 (BioGRID) [PMID 16319894]; PSD2 (BioGRID) [PMID 21460040]; PTK1 (IntAct) [PMID 17559233]; RAI1 (IntAct) [PMID 17559233]; RBL2 (IntAct) [PMID 17559233]; RCN2 (IntAct) [PMID 17559233]; RGP1 (BioGRID) [PMID 16319894]; ROD1 (IntAct) [PMID 17559233]; RPS3 (IntAct) [PMID 17559233]; RRP12 (IntAct/BioGRID) [PMID 20489023]; SAP1 (IntAct) [PMID 17559233]; SLX4 (IntAct) [PMID 17559233]; SND1 (IntAct) [PMID 17559233]; SNT1 (IntAct) [PMID 17559233]; SSA1 (IntAct/BioGRID) [PMID 17559233, 19536198, 26217697]; SSA2 (IntAct/BioGRID) [PMID 17559233, 22940862]; SYT1 (IntAct) [PMID 17559233]; UTP6 (IntAct) [PMID 17559233]; XBP1 (IntAct) [PMID 17559233].